Organism: Rattus norvegicus
Source: Gene Ontology annotations
Aspect: biological process
Evidence codes: IBA biological aspect of ancestor; IDA direct assay; IEA electronic annotation; IEP expression pattern; IMP mutant phenotype; ISO sequence orthology; ISS sequence or structural similarity; NAS non-traceable author statement; TAS traceable author statement

Genes annotated directly (195):
- Mst1: involved in, IEP PMID:8858136
- Pcdha3: involved in, NAS PMID:10650949
- Cnr1: involved in, IEP PMID:18614700
- hist1h2ail2: acts upstream of or within, ISO | involved in, IEP PMID:3932111
- Tp63: involved in, IEP PMID:15292098
- Pcdhga11: involved in, NAS PMID:10650949
- Herc4: involved in, IEA; ISO; ISS PMID:17967448
- H2ac12: acts upstream of or within, ISO | involved in, IEP PMID:3932111
- Pcdha7: involved in, NAS PMID:10650949
- Ctsl: involved in, IEP PMID:9876020
- Ptprv: involved in, IEP PMID:7527035
- Ngf: involved in, IEP PMID:1315318
- H2ac21: acts upstream of or within, ISO | involved in, IEP PMID:3932111
- Tdrp: acts upstream of or within, ISO | involved in, IEA; IBA
- Piwil1 (piwi-like RNA-mediated gene silencing 1): acts upstream of or within, ISO | involved in, IBA; IEA; ISO
- Khdrbs3: involved in, IEP PMID:10332027
- Adam17: involved in, IEP PMID:25053185
- Nucleolin: involved in, IEP PMID:19570216
- Plaur: involved in, IEP PMID:17712486
- Zglp1: acts upstream of or within, ISO | involved in, IBA; ISO
- Ctsb: involved in, IEP PMID:9238520
- Gsr: involved in, IMP PMID:11874473
- Msh6: involved in, IEP PMID:10644444
- Spata7: involved in, IEP PMID:12736779
- Tesk1: involved in, IEP PMID:8537404
- Atp2b4: involved in, IEP PMID:18057950
- Pcdhgb7: involved in, NAS PMID:10650949
- Rb1: involved in, IEP PMID:15659706
- H2ax: acts upstream of or within, ISO | involved in, IEP PMID:3932111
- H1f6: acts upstream of or within, ISO | involved in, IEP PMID:12297531; IBA
- Timp2: involved in, NAS PMID:8792217
- Pcdha11: involved in, NAS PMID:10650949
- H2aj: acts upstream of or within, ISO | involved in, IEP PMID:3932111
- Ago2: involved in, IEP PMID:27029769
- Pcdhac1: involved in, NAS PMID:10650949
- Adam10: involved in, IEP PMID:25053185
- Atp1a4: acts upstream of or within, ISO | involved in, IEP PMID:16264093
- Notch1: involved in, IMP PMID:11700865
- Tpt1: involved in, IEP PMID:11503212
- Hist1h2af: acts upstream of or within, ISO | involved in, IEP PMID:3932111
- Inhbb: involved in, IEP PMID:1332846
- Tbp: involved in, IEP PMID:8776734
- Lrrk2: involved in, IEP PMID:20403420
- Pafah1b2: acts upstream of or within, ISO | involved in, ISS; IBA; ISO
- Ccnb1: involved in, IEP PMID:11139145
- Pcdha12: involved in, NAS PMID:10650949
- Actr3: involved in, IEP PMID:20534520
- Mas1: involved in, IMP PMID:19438767
- Uba1y: involved in, IEP PMID:18560730
- Pias2: involved in, IEP PMID:12799075
- Actr1a: involved in, IEP PMID:10671377
- Pcdhga9: involved in, IEP PMID:10650949
- Pcdhga7: involved in, NAS PMID:10650949
- Mfn2: involved in, IEP PMID:14592431
- Fdps: involved in, IEP PMID:2043737
- Msh3: involved in, IEP PMID:10644444
- LOC100910554: acts upstream of or within, ISO | involved in, IEP PMID:3932111
- Txndc8: involved in, IEP PMID:15181017; IBA; ISO
- Celsr2: involved in, IEP PMID:10650949
- Ddx4: acts upstream of or within, ISO | involved in, IEP PMID:24141902; ISS; ISO
- M1ap: involved in, IEA; IBA; ISO; ISS PMID:16881047
- Sod1: acts upstream of or within, ISO | involved in, ISS
- Fkbp6: involved in, IMP PMID:12764197; IBA; IEA; ISO
- Tmbim6: involved in, IEP PMID:8012111
- Pmfbp1: acts upstream of or within, ISO | involved in, ISS; IBA; ISO
- Sstr2 (somatostatin receptor 2): involved in, IEP PMID:9421433
- Pcdha1: involved in, NAS PMID:10650949
- Nup62: involved in, IEP PMID:16371587
- Gjb3: involved in, IEP PMID:10405153
- Mif: involved in, IMP PMID:15169922
- Cyp51: involved in, IEP PMID:9564839
- Pcdha8 (protocadherin alpha 8): involved in, NAS PMID:10650949
- Fas: involved in, IEP PMID:17195944
- Ccnd2: involved in, IEP PMID:15659706
- Spata6: involved in, IEA; ISS; IBA; ISO
- Piwil4: acts upstream of or within, ISO | involved in, ISS; IBA; ISO
- Dedd: involved in, IEP PMID:9832420
- Pcdhgb8: involved in, NAS PMID:10650949
- H2ac20: acts upstream of or within, ISO | involved in, IEP PMID:3932111
- Pcdh12: involved in, NAS PMID:10650949
- Sox9: acts upstream of or within, ISO | involved in, ISS
- Gja1: involved in, IMP PMID:26678449; ISS; IEA; ISO
- Phtf1: involved in, NAS PMID:12604659
- Pcdhga1: involved in, NAS PMID:10650949
- Rgn: involved in, IDA PMID:23615721
- Mlh1: acts upstream of or within, ISO | involved in, IEP PMID:10644444
- Msh2: involved in, IEP PMID:10644444; IEP PMID:9034308
- H2ac4: acts upstream of or within, ISO | involved in, IEP PMID:3932111
- H2ac23: acts upstream of or within, ISO | involved in, IEP PMID:3932111
- Kit: involved in, IMP PMID:12932303; ISO
- Hist2h2aa2: acts upstream of or within, ISO | involved in, IEP PMID:3932111
- Hagh: involved in, NAS PMID:9434774
- Calr: involved in, IEP PMID:8453984
- Tp53: involved in, IMP PMID:28834365
- Fstl3 (follistatin like 3): involved in, IEP PMID:14692692
- Foxj1: involved in, IEP PMID:7753791
- Sstr1: involved in, IEP PMID:9421433
- Cdh8: involved in, NAS PMID:10650949
- Slc4a2: involved in, IEP PMID:10491633; ISO
- Igf2r: involved in, IEP PMID:10993842
- Bad (BCL2-associated agonist of cell death): involved in, IEP PMID:22513421
- Kdm5a: involved in, IEP PMID:24679876
- Hist1h2al1: acts upstream of or within, ISO | involved in, IEP PMID:3932111
- Pcdha2: involved in, NAS PMID:10650949
- Pias1: involved in, IEP PMID:12799075
- Ghsr: involved in, IEP PMID:12606422
- Pcdha5: involved in, NAS PMID:10650949
- H2ac10: acts upstream of or within, ISO | involved in, IEP PMID:3932111
- Cdc25c: involved in, IEP PMID:9166700
- Ntrk1: involved in, IEP PMID:1315318
- Hist1h2an: acts upstream of or within, ISO | involved in, IEP PMID:3932111
- Pcdhga3: involved in, NAS PMID:10650949
- Rpl39l2: involved in, IBA
- Crisp2: involved in, TAS PMID:9675100
- Pcdhgc5: involved in, NAS PMID:10650949
- Tnp2: acts upstream of or within, ISO | involved in, IEA; IBA
- Plau: involved in, IEP PMID:17712486
- Ttll8: involved in, IBA
- Pgam2: involved in, IEP PMID:7867621
- Spata20: involved in, NAS PMID:15223837
- Bckdk: involved in, IMP PMID:27472223
- Tspy1: involved in, IEP PMID:16996029
- Tdrd7 (tudor domain containing 7): involved in, ISS; IBA; ISO
- Sox8: acts upstream of or within, ISO | involved in, ISS
- Ngfr: involved in, IEP PMID:1315318
- Ddx6 (DEAD-box helicase 6): involved in, IEP PMID:24141902
- Kif6 (kinesin family member 6): involved in, IEP PMID:11870094
- Pou4f2: involved in, IEP PMID:11470235; IEA
- Krt9: involved in, IDA PMID:11071770; ISO
- Pcdhga8: involved in, NAS PMID:10650949
- Cd55: involved in, IEP PMID:17007930
- Spata32: involved in, IEP PMID:18621766; IEA; IBA
- Akap14: involved in, IEP PMID:9208934
- Park7: involved in, IEP PMID:11780923
- Ar: acts upstream of or within, ISO | involved in, IMP PMID:15347734; IBA; IEA
- Pcdha10: involved in, NAS PMID:10650949
- Diaph3: involved in, IEP PMID:18651670
- Prss21: involved in, IEP PMID:12630572; IBA
- Pou4f1: involved in, IEP PMID:11470235; IEA
- Tesk2: involved in, IEP PMID:10512679
- Skil: involved in, IEP PMID:19526521
- Ankrd48 (ankyrin repeat domain 48): involved in, NAS PMID:12646494
- H2ac18: acts upstream of or within, ISO | involved in, IEP PMID:3932111
- Smo: involved in, IEP PMID:19484749
- Tpt1l2: involved in, IEP PMID:11503212
- Bard1: involved in, IEP PMID:15240424
- Pcdha13 (protocadherin alpha 13): involved in, NAS PMID:10650949
- Aqp7: involved in, IEP PMID:11676488
- Csnk2a2: acts upstream of or within, ISO | involved in, IEP PMID:19711102
- Dbn1: involved in, IEP PMID:22319661
- Rnf4: involved in, IEP PMID:12351196
- Nr0b1 (nuclear receptor subfamily 0, group B, member 1): acts upstream of or within, ISO | involved in, IEP PMID:8961266; IBA
- Brca2: acts upstream of or within, ISO | involved in, IMP PMID:16964288
- Pdcd10: involved in, IEP PMID:19647235
- Il1a: involved in, IEP PMID:7859917
- Pcdhga12: involved in, NAS PMID:10650949
- Pcdha9: involved in, NAS PMID:10650949
- Src: involved in, IEP PMID:7530000
- Pcdhga2: involved in, NAS PMID:10650949
- Brdt: involved in, IEP PMID:22215678; IBA; ISO
- Pcdhga5: involved in, NAS PMID:10650949
- Tex19.1: involved in, ISS; IBA
- Btg1: involved in, IEP PMID:7588335
- Khdrbs1: involved in, IEP PMID:10332027
- Dnd1: involved in, IMP PMID:22655094
- Lmna: involved in, IEP PMID:8912709
- Dnm2: involved in, IEP PMID:12199526
- H2ac25: acts upstream of or within, ISO | involved in, IEP PMID:3932111
- Kifc1: involved in, IEP PMID:16371587
- Jag2 (jagged canonical Notch ligand 2): involved in, IMP PMID:11700865; IEA; ISO
- Pcdhga10: involved in, NAS PMID:10650949
- Hist1h2ai: acts upstream of or within, ISO | involved in, IEP PMID:3932111
- Hist1h2ac: acts upstream of or within, ISO | involved in, IEP PMID:3932111
- Pcdhac2: involved in, NAS PMID:10650949
- Adam2: involved in, IEP PMID:9358007
- Mos: involved in, NAS PMID:11846449
- Hprt1: involved in, IEP PMID:12193390
- Birc3: involved in, IEP PMID:16343737
- H2ac1: acts upstream of or within, ISO | involved in, IEP PMID:3932111
- Spata18: involved in, NAS PMID:15236321
- Cabs1 (calcium binding protein, spermatid associated 1): involved in, IEP PMID:19271754; IEA
- Zfp386: involved in, IEP PMID:9655926
- Dbil5: involved in, IEP PMID:10952918
- Srebf2: involved in, IEP PMID:16723505
- Pcdhgc3: involved in, NAS PMID:10650949
- E2f1: involved in, IEP PMID:17147820
- Ybx3: acts upstream of or within, ISO | involved in, IEP PMID:11675468
- Pcdha6: involved in, NAS PMID:10650949
- Pcdha4 (protocadherin alpha 4): involved in, NAS PMID:10650949
- Tpt1l3: involved in, IEP PMID:11503212
- Ctsh: involved in, IEP PMID:9238520
- Cnga1: involved in, IEP PMID:15713832
- Sstr3: involved in, IEP PMID:9421433
- Hist1h2ah: acts upstream of or within, ISO | involved in, IEP PMID:3932111
- Hp: involved in, IEP PMID:9432136

Genes annotated directly: involved in, ISO (61):
Abcg2, Akap4, Asz1, Bcap31, Brme1, Bsg, Catspert, Catsperz, Cby3, Ccdc136, Cetn2, Cibar1, Cnot7, Ct55, Cul4a, Dzip1, Fbxo47, Foxa3, Foxj3, Herpud2, Hils1, Ift27, Iho1, Ing2, Kdm2b,
Meiosin, Mettl3, Misfa, Mybl1, Nicol1, Npr2, Pnldc1, Prok2, Pxt1, Racgap1, Rbx1, Rec114, Rln1, Rpl10l, Serpina5, Six6os1, Slc25a31, Snrpa1, Spata25, Spocd1, Sppl2c, Ssx1, Tdrd1, Tdrd12, Tdrkh,
Tle6, Tmem119, Tmem203, Tmprss12, Tuba8, Usp26, Wnt2, Yy1, Zcwpw1, Zfp628, Zscan21

Genes annotated directly: acts upstream of or within, ISO (163):
Ace Acox1 Acvr2a Adamts2 Ak7 Akap9 Ap3b1 Apob Arid4a Arid4b Armc2 Aspm Atat1 Atn1 Atrx Axl B4galnt1 Bax Bcl2l1 Bcl2l11 Bcl6 Bik Bmp8a Brip1 Ccdc146
Ccdc159 Ccdc183 Ccdc188 Ccno Ccnyl1 Celf3 Cep128 Cep78 Cfap43 Cfap44 Cfap52 Cib4 Cip2a Cit Cldn11 Cntln Creb3l4 Crem Crkl Cwf19l2 Cyp26b1 Dazap1 Dcaf17 Dcaf8 Dmrt1
Dmxl2 Dnaaf3 Dnaja1 Dnmt3a Dpcd Eif2s3y Eif4g3 Ercc1 Fam170a Fance Fancf Fbxo24 Fhad1 Fshb Fshr Gal3st1 Galnt3 Gamt Gata4 Ggt1 Gli1 Gmnc H1f1 Herc2 Hmga1
Hmga2 Hmgb2 Hmgb2l1 Hmgb2l2 Hoxa10 Hoxa11 Hoxa9 Hps1 Hsf1 Hsf2 Htt Iftap Immp2l Inpp5b Insl6 Jam3 Kash5 Kdm3a Kiaa0319l Lhcgr Lztfl1 Mael Majin Map7 Mcidas
Mcmdc2 Mei1 Meig1 Mertk Mir34b Mir34c Mir449a Mir449c Msh4 Ndc1 Nek1 Neurl4 Nr2c2 Odad3 Ovol1 Oxct2a Paip2 Patz1 Pcyt1b Pgm3 Phc2 Plekha1 Poc1a Poc1b Ppp1cc
Prdm9 Prdx4 Prss42 Rad18 Rad21l1 Rad23b Rad51c Rara Rbp4 Sbf1 Scmh1 Sgpl1 Siah1 Sirt1 Slc71a1 Smad4 Sox17 Spaca1 Spag6l Spata2 Spdya Spef2 Spem1 Spink2 Sry
Sry3b2 Styx Sycp1 Tbc1d20 Tbpl1 Terb2 Tex15 Tspan8 Ttll5 Wdr48 Wt1 Ythdc1 Zfx

Genes annotated directly: acts upstream of or within, ISO | involved in, ISS; ISO (4):
- Tyro3 (TYRO3 protein tyrosine kinase)
- Ros1 (ROS proto-oncogene 1 , receptor tyrosine kinase)
- Gpx4 (glutathione peroxidase 4)
- Dnmt3l (DNA methyltransferase 3 like)

Genes annotated directly: involved in, IEA; ISO (40):
Drc7 Ccdc34 Spata46 Cfap91 Rsbn1 Adgb Hsf5 C8h3orf62 Pln Stk33 Hsf2bp Zfp296 Sohlh2 Tssk3 Mettl14 Nlrp14 Foxj2 Hoatz Ssmem1 Shisa6 Mov10l1 Tesmin Mns1 Cfap65 Tcfl5
Crtap Efcab9 Gk2 Pum1 Tbc1d21 Arrdc5 Syce3 Slc19a2 Xrn2 Spag17 Cfap54 Rbm46 Rgs2 Meioc Mycbp

Genes annotated directly: involved in, ISS; ISO (19):
- Bag6 (BAG cochaperone 6)
- Bmal1 (basic helix-loop-helix ARNT like 1)
- Catsperd (catsper channel auxiliary subunit delta)
- Ccer1 (coiled-coil glutamate-rich protein 1)
- Cdk16 (cyclin-dependent kinase 16)
- Clock (clock circadian regulator)
- Dlec1 (DLEC1 cilia and flagella associated protein)
- Gpx5 (glutathione peroxidase 5)
- Ift81 (intraflagellar transport 81)
- Klc3 (kinesin light chain 3)
- Larp7 (La ribonucleoprotein 7, transcriptional regulator)
- Lrrc46 (leucine rich repeat containing 46)
- Mycbpap (Mycbp associated protein)
- Nr5a2 (nuclear receptor subfamily 5, group A, member 2)
- Prm2 (protamine 2)
- Tmem232 (transmembrane protein 232)
- Trip13 (thyroid hormone receptor interactor 13)
- Vdac3 (voltage-dependent anion channel 3)
- Zc3h14 (zinc finger CCCH type containing 14)

Genes annotated directly: involved in, IBA; IEA; ISO (6):
Shcbp1l, Tex19.2, Btbd18, Stra8, Rpl39l1, Tsks

Genes annotated directly: involved in, IBA; ISO (5):
- Piwil2 (piwi-like RNA-mediated gene silencing 2)
- Lrguk (leucine-rich repeats and guanylate kinase domain containing)
- Ift25 (intraflagellar transport 25)
- Tdrd6 (tudor domain containing 6)
- Spmip7 (sperm microtubule inner protein 7)

Genes annotated directly: acts upstream of or within, ISO | involved in, IEA; ISO (4):
Ift20, Morc1, Sohlh1, Sun5

Genes annotated directly: involved in, IEA (8):
- Adcy10 (adenylate cyclase 10)
- Cdyl (chromodomain Y-like)
- Efcab15 (EF-hand calcium binding domain 15)
- Mea1 (male-enhanced antigen 1)
- Pou4f3 (POU class 4 homeobox 3)
- Prm1 (protamine 1)
- Spata6l
- Spo11 (SPO11 initiator of meiotic double strand breaks)

Genes annotated directly: acts upstream of or within, ISO | involved in, ISO (7):
- Axdnd1 (axonemal dynein light chain domain containing 1)
- Cylc1 (cylicin 1)
- Cylc2 (cylicin 2)
- Nanos2 (nanos C2HC-type zinc finger 2)
- Nanos3 (nanos C2HC-type zinc finger 3)
- Sycp3 (synaptonemal complex protein 3)
- Ubr2 (ubiquitin protein ligase E3 component n-recognin 2)

Genes annotated directly: involved in, ISS; IEA; ISO (10):
Alkbh5, Ccin, Dhx36, Hormad1, Hspa2, Lgr4, Lrrc8a, Pfn4, Tdrd9, Zdhhc5

Genes annotated directly: acts upstream of or within, ISO | involved in, IEA (5):
- Dmc1 (DNA meiotic recombinase 1)
- Katnal1 (katanin catalytic subunit A1 like 1)
- Limk2 (LIM domain kinase 2)
- Spata16
- Tnp1 (transition protein 1)

Genes annotated directly: acts upstream of or within, ISO | involved in, IBA (6):
Catsper1, Cnbd2, Mei4, Pafah1b3, Spatc1l, Spmap2

Shown not to apply (2):
- Prnd (prion like protein doppel): involved in, ISO
- S100a11 (S100 calcium binding protein A11): acts upstream of or within, ISO

Further genes annotated to more specific terms (221):
3830403N18Rikl, Abhd2, Acrbp, Actl7a, Actl9, Actl9b, Adad1, Adad2, Adgrg2, Adrm1, Aff4, Agfg1, Alms1, Armc12, Armc3, Bbof1, Bbs2, Bbs4, Bscl2, Bsph1, Bsph2, C5h1orf94, Cabcoco1, Cabyr, Capza3,
Catsper2, Catsper3, Catsper4, Catsperb, Ccdc178, Ccdc181, Ccdc38, Ccdc42, Ccdc62, Ccdc63, Ccnb1ip1, Ccr6, Celf1, Cep112, Cep131, Cep57, Cep70, Cfap119, Cfap157, Cfap20, Cfap206, Cfap47, Cfap53, Cfap57, Cfap58,
Cfap61, Cfap69, Cfap70, Cfap97d1, Cftr, Chd5, Chn2, Cib1, Ddias, Ddx25, Defb1, Dhh, Dicer1, Dld, Dmrtc2, Dnah1, Dnah12, Dnah3, Dnah7, Dnali1, Dnhd1, Dpy19l2, Drc1, Drc9, Dync1h1,
Dynll1, Ehmt2, Epc1, Etv5, Fabp9, Fam209a, Fam9b, Fancg, Fndc3a, Fndc8, Frey1, Fscn3, Fsip1, Fsip2, Fxr1, Galntl5, Gapdhs, Garin1a, Garin1b, Garin2, Garin3, Garin4, Garin5a, Garin5b, Gopc,
H1f7, H2bc1, Hook1, Ica1l, Ift56, Ift88, Iqcf1, Iqcn, Izumo3, Jam2, Kat5, Klhl10, LOC100911047, LOC134484028, LOC134484030, LOC134484061, Mast2, Mkks, Nectin2, Neurl1, Nme5, Nme8, Nphp1, Nsun2, Nsun7,
Nup210l, Oca2, Odf2, Osbp2, Pacrg, Pafah1b1, Pank2, Pbp2, Pcsk4, Pdcl2, Pdilt, Pebp1, Pithd1, Pla2g3, Pld6, Ppp2r2b, Prkaca, Prkg1, Psme4, Ptch1, Pygo1, Qki, Ran, Rec8, Rfx2,
Rhbdd1, Rimbp3, Rnase9, Rnf17, Rnf38, Rnf8, Ropn1, Ropn1l, Rsph1, Rsph6a, Sec23ip, Selenof, Semg1, Septin12, Septin14, Septin4, Shbg, Six5, Slc22a14, Slc26a3, Slc26a6, Slc9a8, Slirp, Smarca2, Smarca4,
Smarce1, Sox3, Sox30, Spacdr, Spag16, Spata22, Spem3, Spink1, Stk11, Strbp, Sufu, Svs3a, Svs3b, Sycp3l2, Taf7l, Tarbp2, Tcp1, Tdrd5, Tmf1, Tmsb10, Tnk2, Topaz1, Tpgs1, Tssk1b, Tssk2,
Tssk4, Tssk6, Ttc12, Ttc21a, Ttll1, Tubg1, Ube2b, Ube2j1, Vps13b, Vps54, Xlr3a, Xlr4a, Ybx2, Yif1b, Ythdc2, Ythdf2, Zfp42, Zmynd12, Zmynd15, Zpbp, Zpbp2

GO term: spermatogenesis
The developmental process by which male germ line stem cells self renew or give rise to successive cell types resulting in the development of a spermatozoa.
Identifier: GO:0007283
Synonyms: generation of spermatozoa
Parent terms: is a developmental process involved in reproduction; is a male gamete generation
Child terms with annotated genes: spermatogonial cell division (5); primary spermatocyte growth (1); male germ-line stem cell asymmetric division (3); spermatocyte division (3); spermatid differentiation (310); spermatid cytoplasm removal during spermiation of flagellated sperm (1)
